# mRNA destabilization

Organism: Homo sapiens
Source: Harmonizome dataset GO Biological Process Annotations 2025
Set type: biological process
Association: gene-biological process associations from curated gene annotations
Measurement: association by literature curation

Any process that decreases the stability of an mRNA molecule, making it more vulnerable to degradative processes. Messenger RNA is the intermediate molecule between DNA and protein. It includes UTR and coding sequences. It does not contain introns. (Gene Ontology, GO_0061157)

Genes (55):
CNOT7 METTL3 AGO1 DCPS MEX3D CNOT8 DHX36 PDE12 NT5C3B FXR2 YTHDF3 ZC3H12A PUM1 METTL14 CNOT6 UPF1 DCP2 DND1 RC3H2 FXR1 GIGYF2 ROCK1 AGO4 RIDA CPEB3
ZC3H12D TUT7 PLEKHN1 AGO2 ZFP36 TRIM71 CELF1 ALKBH5 TUT4 PABPN1L NANOS3 FTO KHSRP NANOS2 NANOS1 RC3H1 TARDBP MOV10 YTHDF1 DIS3 RBM24 CNOT1 AGO3 DIS3L2 ZFP36L1
METTL16 ROCK2 YTHDF2 PUM2 ZFP36L2

Link: http://amigo.geneontology.org/amigo/term/GO:0061157
